# GO0004683 calmodulin dependent protein kinase activity

Organism: Rattus norvegicus
Source: miEAA, miRWalk GO mature

microRNAs (1):
- rno-miR-494-3p
